Organism: Homo sapiens
Source: miEAA, GO Annotations indirect mature

microRNAs (1161):
hsa-miR-624-5p, hsa-miR-183-3p, hsa-miR-5701, hsa-miR-7107-5p, hsa-miR-7155-5p, hsa-miR-1294, hsa-miR-4483, hsa-miR-221-3p, hsa-miR-664a-5p, hsa-miR-136-3p, hsa-miR-6768-3p, hsa-miR-6842-5p, hsa-miR-361-3p, hsa-miR-1273h-5p, hsa-miR-4766-3p, hsa-miR-627-3p, hsa-miR-372-5p, hsa-miR-548g-3p, hsa-miR-4507, hsa-miR-6830-3p, hsa-miR-10b-5p, hsa-miR-1304-3p, hsa-miR-1207-5p, hsa-miR-3191-3p, hsa-miR-150-3p,
hsa-miR-3137, hsa-miR-1249-5p, hsa-miR-222-5p, hsa-miR-376a-5p, hsa-miR-4664-5p, hsa-miR-1245a, hsa-miR-182-5p, hsa-miR-6823-5p, hsa-miR-548o-3p, hsa-miR-3142, hsa-miR-1293, hsa-miR-5002-5p, hsa-miR-5692a, hsa-miR-7162-3p, hsa-miR-3150b-3p, hsa-miR-3622a-3p, hsa-miR-365a-5p, hsa-miR-6825-3p, hsa-miR-423-3p, hsa-miR-936, hsa-miR-4659a-3p, hsa-miR-548aj-3p, hsa-miR-3170, hsa-miR-664b-3p, hsa-miR-647,
hsa-miR-187-5p, hsa-miR-638, hsa-miR-1910-3p, hsa-miR-1248, hsa-miR-3150a-3p, hsa-miR-371a-5p, hsa-miR-6516-3p, hsa-miR-4680-5p, hsa-miR-1271-5p, hsa-miR-4684-5p, hsa-miR-576-5p, hsa-miR-548j-3p, hsa-miR-376a-2-5p, hsa-miR-183-5p, hsa-miR-3609, hsa-miR-181d-5p, hsa-miR-3174, hsa-miR-107, hsa-miR-544b, hsa-miR-564, hsa-miR-6843-3p, hsa-miR-4699-3p, hsa-miR-558, hsa-miR-887-5p, hsa-miR-5693,
hsa-miR-601, hsa-miR-484, hsa-miR-4297, hsa-miR-892b, hsa-miR-7112-3p, hsa-miR-342-3p, hsa-miR-5705, hsa-miR-4763-3p, hsa-miR-106a-3p, hsa-miR-6869-5p, hsa-miR-4712-5p, hsa-miR-1303, hsa-miR-1306-5p, hsa-miR-654-5p, hsa-miR-1237-3p, hsa-miR-520g-3p, hsa-miR-6838-5p, hsa-miR-23b-3p, hsa-miR-214-5p, hsa-miR-508-5p, hsa-miR-99a-5p, hsa-miR-4667-3p, hsa-miR-511-3p, hsa-miR-4795-3p, hsa-let-7d-5p,
hsa-miR-23a-3p, hsa-miR-323a-5p, hsa-miR-7151-3p, hsa-miR-4665-5p, hsa-miR-7110-5p, hsa-miR-548ac, hsa-miR-378a-3p, hsa-miR-767-5p, hsa-miR-1184, hsa-miR-802, hsa-miR-374b-5p, hsa-miR-6819-5p, hsa-miR-6752-3p, hsa-miR-4742-3p, hsa-miR-485-3p, hsa-miR-524-5p, hsa-miR-181b-5p, hsa-miR-4638-3p, hsa-miR-6864-5p, hsa-miR-5703, hsa-miR-6827-5p, hsa-miR-3064-5p, hsa-miR-4505, hsa-miR-3178, hsa-miR-6130,
hsa-miR-548x-3p, hsa-miR-3190-5p, hsa-miR-3187-3p, hsa-miR-4738-3p, hsa-miR-6822-5p, hsa-miR-6739-5p, hsa-miR-6500-3p, hsa-miR-5581-5p, hsa-miR-1262, hsa-miR-744-3p, hsa-miR-5571-5p, hsa-miR-4520-3p, hsa-miR-4330, hsa-miR-148a-5p, hsa-miR-3620-5p, hsa-miR-3689d, hsa-miR-6739-3p, hsa-miR-2276-3p, hsa-miR-4695-3p, hsa-miR-604, hsa-miR-362-3p, hsa-miR-1297, hsa-miR-6820-3p, hsa-miR-4523, hsa-miR-4425,
hsa-miR-6720-5p, hsa-miR-3529-5p, hsa-miR-4438, hsa-miR-219a-2-3p, hsa-miR-3681-3p, hsa-miR-4768-3p, hsa-miR-6769a-5p, hsa-miR-1296-5p, hsa-miR-32-5p, hsa-miR-10a-3p, hsa-miR-6808-5p, hsa-miR-193a-5p, hsa-miR-937-5p, hsa-miR-93-5p, hsa-miR-6769a-3p, hsa-miR-6857-3p, hsa-miR-5047, hsa-miR-421, hsa-miR-6893-5p, hsa-miR-609, hsa-miR-4695-5p, hsa-miR-6847-5p, hsa-miR-378i, hsa-miR-6801-3p, hsa-miR-3662,
hsa-miR-3688-5p, hsa-miR-6879-3p, hsa-miR-4735-3p, hsa-miR-6749-3p, hsa-miR-4451, hsa-miR-7113-5p, hsa-miR-4498, hsa-miR-8077, hsa-miR-149-5p, hsa-miR-6873-3p, hsa-miR-4525, hsa-miR-1260b, hsa-miR-6845-3p, hsa-miR-4310, hsa-miR-4524a-3p, hsa-miR-7515, hsa-miR-548aq-3p, hsa-miR-1180-5p, hsa-miR-378h, hsa-miR-30a-5p, hsa-miR-573, hsa-miR-335-5p, hsa-miR-1302, hsa-miR-100-5p, hsa-miR-6506-5p,
hsa-miR-4753-3p, hsa-miR-6785-5p, hsa-miR-660-3p, hsa-miR-7111-5p, hsa-miR-4259, hsa-miR-6865-3p, hsa-miR-3620-3p, hsa-miR-26b-5p, hsa-miR-134-5p, hsa-miR-4325, hsa-miR-28-5p, hsa-miR-4656, hsa-miR-4802-5p, hsa-miR-30b-3p, hsa-miR-3156-5p, hsa-miR-519d-3p, hsa-miR-361-5p, hsa-miR-215-3p, hsa-miR-627-5p, hsa-miR-7150, hsa-miR-324-5p, hsa-miR-122b-5p, hsa-miR-202-3p, hsa-miR-548aa, hsa-miR-5681b,
hsa-miR-4517, hsa-miR-4729, hsa-miR-5088-3p, hsa-miR-5009-3p, hsa-miR-9-5p, hsa-miR-4659b-5p, hsa-miR-4293, hsa-miR-3189-3p, hsa-miR-548ar-3p, hsa-miR-1234-3p, hsa-miR-30c-1-3p, hsa-miR-6894-3p, hsa-miR-4726-3p, hsa-miR-4677-5p, hsa-miR-873-3p, hsa-miR-6844, hsa-miR-2114-5p, hsa-miR-410-3p, hsa-miR-195-5p, hsa-miR-138-2-3p, hsa-miR-454-3p, hsa-miR-4658, hsa-miR-548bb-3p, hsa-miR-607, hsa-miR-6784-3p,
hsa-miR-4723-5p, hsa-miR-4272, hsa-miR-223-5p, hsa-miR-4494, hsa-miR-548az-5p, hsa-miR-6737-5p, hsa-miR-6721-5p, hsa-miR-6504-5p, hsa-miR-6513-5p, hsa-miR-4756-3p, hsa-miR-6891-5p, hsa-miR-5010-3p, hsa-miR-498-5p, hsa-miR-654-3p, hsa-miR-4273, hsa-miR-377-3p, hsa-miR-6733-5p, hsa-miR-3679-3p, hsa-miR-6735-3p, hsa-miR-25-3p, hsa-miR-6870-3p, hsa-miR-6862-3p, hsa-miR-26a-2-3p, hsa-miR-520a-3p, hsa-miR-18a-3p,
hsa-miR-4731-3p, hsa-miR-4460, hsa-miR-4663, hsa-miR-129-5p, hsa-miR-298, hsa-miR-765, hsa-miR-6809-3p, hsa-miR-302a-3p, hsa-miR-520b-3p, hsa-miR-659-3p, hsa-miR-1206, hsa-miR-4428, hsa-miR-4770, hsa-miR-4769-3p, hsa-miR-4262, hsa-miR-6124, hsa-miR-222-3p, hsa-miR-6867-5p, hsa-miR-130a-3p, hsa-miR-4476, hsa-miR-3074-5p, hsa-miR-1228-3p, hsa-miR-940, hsa-miR-3672, hsa-miR-4712-3p,
hsa-miR-194-5p, hsa-miR-8052, hsa-miR-4796-3p, hsa-miR-6852-3p, hsa-miR-488-3p, hsa-miR-3139, hsa-miR-1278, hsa-miR-1914-5p, hsa-miR-140-5p, hsa-miR-6856-5p, hsa-miR-27b-5p, hsa-miR-548ae-3p, hsa-miR-7847-3p, hsa-miR-3686, hsa-miR-6086, hsa-miR-487b-5p, hsa-miR-224-5p, hsa-miR-3123, hsa-miR-1288-5p, hsa-miR-5698, hsa-miR-520d-3p, hsa-miR-106b-3p, hsa-miR-7703, hsa-miR-6849-3p, hsa-miR-4501,
hsa-miR-5688, hsa-miR-4682, hsa-miR-668-3p, hsa-miR-144-3p, hsa-miR-124-3p, hsa-miR-34a-5p, hsa-miR-4471, hsa-miR-10a-5p, hsa-miR-3942-3p, hsa-miR-5001-3p, hsa-miR-3646, hsa-miR-5585-3p, hsa-miR-1258, hsa-miR-4676-5p, hsa-miR-4258, hsa-miR-6764-5p, hsa-miR-4650-3p, hsa-miR-200b-3p, hsa-miR-29a-3p, hsa-miR-216b-5p, hsa-miR-1253, hsa-miR-135b-3p, hsa-miR-384, hsa-miR-214-3p, hsa-miR-199a-3p,
hsa-miR-5584-5p, hsa-miR-6864-3p, hsa-miR-4503, hsa-miR-302d-3p, hsa-miR-379-5p, hsa-miR-1911-3p, hsa-miR-34a-3p, hsa-miR-6854-5p, hsa-miR-7157-5p, hsa-miR-4722-5p, hsa-miR-6772-5p, hsa-miR-4423-3p, hsa-miR-30d-3p, hsa-miR-4292, hsa-miR-363-5p, hsa-miR-6514-5p, hsa-miR-520c-3p, hsa-miR-128-2-5p, hsa-miR-451a, hsa-miR-192-3p, hsa-miR-4744, hsa-miR-6817-3p, hsa-miR-6859-3p, hsa-miR-3158-5p, hsa-miR-18a-5p,
hsa-miR-769-5p, hsa-miR-378b, hsa-miR-7106-5p, hsa-miR-3200-3p, hsa-miR-188-5p, hsa-miR-4260, hsa-miR-1185-5p, hsa-miR-1257, hsa-miR-431-5p, hsa-miR-550b-2-5p, hsa-miR-4762-3p, hsa-miR-1283, hsa-miR-190a-3p, hsa-miR-3622a-5p, hsa-miR-552-5p, hsa-miR-3156-3p, hsa-miR-15b-5p, hsa-miR-519c-3p, hsa-miR-124-5p, hsa-miR-4673, hsa-miR-6762-5p, hsa-miR-519d-5p, hsa-miR-5704, hsa-miR-6083, hsa-let-7b-5p,
hsa-miR-597-5p, hsa-miR-3605-5p, hsa-miR-4736, hsa-miR-548c-3p, hsa-miR-1247-3p, hsa-miR-4515, hsa-miR-6872-3p, hsa-miR-3944-5p, hsa-miR-1295a, hsa-miR-6756-3p, hsa-miR-4701-5p, hsa-miR-5590-3p, hsa-miR-367-5p, hsa-miR-495-3p, hsa-miR-367-3p, hsa-miR-4728-5p, hsa-miR-8071, hsa-miR-6758-5p, hsa-miR-138-1-3p, hsa-miR-548p, hsa-miR-383-3p, hsa-miR-4433a-5p, hsa-miR-520f-5p, hsa-miR-1292-5p, hsa-miR-7153-3p,
hsa-miR-3159, hsa-miR-3934-3p, hsa-miR-4470, hsa-miR-373-3p, hsa-miR-4290, hsa-miR-412-3p, hsa-miR-6089, hsa-miR-155-5p, hsa-miR-449b-3p, hsa-miR-3182, hsa-miR-4802-3p, hsa-miR-186-3p, hsa-miR-3173-3p, hsa-miR-4772-3p, hsa-miR-501-5p, hsa-miR-34c-3p, hsa-miR-4722-3p, hsa-miR-142-5p, hsa-miR-3942-5p, hsa-miR-548n, hsa-miR-6856-3p, hsa-miR-6747-3p, hsa-miR-297, hsa-miR-18b-5p, hsa-miR-4274,
hsa-miR-615-3p, hsa-miR-6509-5p, hsa-miR-6761-5p, hsa-miR-3135b, hsa-miR-6780a-5p, hsa-miR-1225-3p, hsa-miR-1205, hsa-miR-1915-3p, hsa-miR-5001-5p, hsa-miR-378e, hsa-miR-1193, hsa-miR-4303, hsa-miR-6747-5p, hsa-miR-548v, hsa-miR-877-3p, hsa-miR-593-5p, hsa-miR-2054, hsa-miR-7156-5p, hsa-miR-512-5p, hsa-miR-548ah-3p, hsa-miR-5685, hsa-miR-375-3p, hsa-miR-4685-5p, hsa-miR-1323, hsa-miR-3152-5p,
hsa-miR-1226-3p, hsa-miR-23a-5p, hsa-miR-619-5p, hsa-miR-4775, hsa-miR-5589-5p, hsa-miR-1252-3p, hsa-miR-3133, hsa-miR-548ad-3p, hsa-miR-4531, hsa-miR-6876-5p, hsa-miR-92a-3p, hsa-miR-599, hsa-let-7g-5p, hsa-miR-8059, hsa-miR-6804-3p, hsa-miR-20b-5p, hsa-miR-648, hsa-miR-1913, hsa-miR-8062, hsa-miR-8069, hsa-miR-892c-3p, hsa-miR-6791-3p, hsa-miR-1537-3p, hsa-miR-378c, hsa-miR-548a-3p,
hsa-miR-2467-3p, hsa-miR-6833-3p, hsa-miR-548d-3p, hsa-miR-4721, hsa-miR-4709-3p, hsa-miR-513a-5p, hsa-miR-4509, hsa-miR-1587, hsa-miR-196b-3p, hsa-miR-4463, hsa-miR-219a-1-3p, hsa-miR-3928-3p, hsa-miR-3160-5p, hsa-miR-148a-3p, hsa-miR-6791-5p, hsa-miR-105-5p, hsa-miR-4700-3p, hsa-miR-339-5p, hsa-miR-608, hsa-miR-143-3p, hsa-miR-3141, hsa-miR-26a-1-3p, hsa-miR-1227-3p, hsa-miR-378a-5p, hsa-miR-4693-3p,
hsa-miR-409-3p, hsa-miR-31-3p, hsa-miR-4675, hsa-miR-8079, hsa-miR-1290, hsa-miR-7152-5p, hsa-miR-6880-5p, hsa-miR-4320, hsa-miR-4797-5p, hsa-miR-4430, hsa-miR-5700, hsa-miR-548t-3p, hsa-miR-4789-3p, hsa-miR-6511a-5p, hsa-miR-6883-5p, hsa-miR-4454, hsa-miR-4701-3p, hsa-miR-6859-5p, hsa-miR-6868-3p, hsa-miR-6837-5p, hsa-miR-6804-5p, hsa-miR-187-3p, hsa-miR-302e, hsa-miR-200b-5p, hsa-miR-3689b-3p,
hsa-miR-6727-3p, hsa-miR-770-5p, hsa-miR-762, hsa-miR-92a-2-5p, hsa-miR-6790-3p, hsa-miR-3918, hsa-miR-518c-5p, hsa-miR-4458, hsa-miR-625-5p, hsa-miR-4472, hsa-miR-6088, hsa-miR-6884-5p, hsa-miR-5579-5p, hsa-miR-548e-5p, hsa-miR-342-5p, hsa-miR-132-5p, hsa-miR-411-5p, hsa-miR-3140-5p, hsa-miR-548z, hsa-miR-1224-3p, hsa-miR-133b, hsa-miR-5582-5p, hsa-miR-6757-5p, hsa-miR-486-5p, hsa-miR-3144-5p,
hsa-miR-485-5p, hsa-miR-543, hsa-miR-130b-3p, hsa-miR-3199, hsa-miR-651-3p, hsa-miR-6134, hsa-miR-133a-5p, hsa-miR-6129, hsa-miR-27b-3p, hsa-miR-942-5p, hsa-miR-4434, hsa-miR-6742-3p, hsa-miR-590-3p, hsa-miR-6796-3p, hsa-miR-5695, hsa-miR-4652-5p, hsa-miR-193b-5p, hsa-let-7f-5p, hsa-miR-30e-5p, hsa-miR-4707-3p, hsa-miR-3940-5p, hsa-miR-4783-3p, hsa-miR-548ah-5p, hsa-miR-4649-3p, hsa-miR-6781-5p,
hsa-miR-331-3p, hsa-miR-130a-5p, hsa-miR-6769b-5p, hsa-miR-6873-5p, hsa-miR-6777-3p, hsa-miR-6787-3p, hsa-miR-8063, hsa-miR-6776-5p, hsa-miR-6750-3p, hsa-miR-210-3p, hsa-miR-8485, hsa-miR-4760-3p, hsa-miR-593-3p, hsa-miR-4659b-3p, hsa-miR-3909, hsa-miR-4662a-5p, hsa-miR-6890-5p, hsa-miR-216a-3p, hsa-miR-5197-3p, hsa-miR-4308, hsa-miR-6762-3p, hsa-miR-6165, hsa-miR-5694, hsa-miR-4423-5p, hsa-miR-4516,
hsa-miR-4677-3p, hsa-miR-3614-5p, hsa-miR-4418, hsa-miR-4465, hsa-miR-6838-3p, hsa-miR-3934-5p, hsa-miR-4741, hsa-miR-4635, hsa-miR-5702, hsa-miR-665, hsa-miR-150-5p, hsa-miR-3908, hsa-miR-199a-5p, hsa-miR-6789-3p, hsa-miR-3658, hsa-miR-6788-5p, hsa-miR-3935, hsa-miR-1245b-3p, hsa-miR-4452, hsa-miR-571, hsa-miR-6821-3p, hsa-miR-4298, hsa-miR-3190-3p, hsa-miR-370-5p, hsa-miR-1264,
hsa-miR-151a-5p, hsa-miR-4786-3p, hsa-miR-4679, hsa-miR-873-5p, hsa-miR-6851-5p, hsa-miR-512-3p, hsa-miR-378f, hsa-miR-4632-5p, hsa-miR-548t-5p, hsa-miR-548e-3p, hsa-miR-4284, hsa-miR-877-5p, hsa-miR-1252-5p, hsa-miR-1275, hsa-miR-1183, hsa-miR-764, hsa-miR-544a, hsa-miR-588, hsa-miR-7977, hsa-miR-539-3p, hsa-miR-4778-3p, hsa-miR-29b-3p, hsa-miR-1236-5p, hsa-miR-3927-3p, hsa-miR-574-5p,
hsa-miR-6502-3p, hsa-miR-579-3p, hsa-miR-5572, hsa-miR-3616-5p, hsa-miR-590-5p, hsa-miR-640, hsa-miR-3919, hsa-miR-3913-5p, hsa-miR-587, hsa-miR-450a-1-3p, hsa-miR-548an, hsa-miR-7973, hsa-miR-106a-5p, hsa-miR-4510, hsa-miR-4252, hsa-miR-378d, hsa-miR-432-3p, hsa-miR-3194-3p, hsa-miR-5582-3p, hsa-miR-4778-5p, hsa-miR-4715-3p, hsa-miR-210-5p, hsa-miR-373-5p, hsa-miR-6818-5p, hsa-miR-4690-3p,
hsa-miR-372-3p, hsa-miR-218-5p, hsa-miR-128-3p, hsa-miR-1976, hsa-miR-6840-3p, hsa-miR-520f-3p, hsa-miR-592, hsa-miR-6740-3p, hsa-miR-4703-5p, hsa-miR-6811-5p, hsa-miR-4457, hsa-miR-29c-3p, hsa-miR-4301, hsa-miR-548az-3p, hsa-miR-510-5p, hsa-miR-6871-5p, hsa-miR-515-5p, hsa-miR-6810-3p, hsa-miR-6741-3p, hsa-miR-151b, hsa-miR-4781-3p, hsa-miR-302b-3p, hsa-miR-6081, hsa-miR-6875-3p, hsa-miR-186-5p,
hsa-miR-4668-5p, hsa-miR-125a-3p, hsa-miR-432-5p, hsa-miR-575, hsa-miR-3179, hsa-miR-6765-3p, hsa-miR-6766-5p, hsa-miR-5691, hsa-miR-6778-3p, hsa-miR-451b, hsa-miR-1301-3p, hsa-miR-3074-3p, hsa-miR-329-3p, hsa-miR-4315, hsa-miR-6728-5p, hsa-miR-6807-5p, hsa-miR-509-3-5p, hsa-miR-496, hsa-miR-103a-3p, hsa-miR-1-3p, hsa-miR-3972, hsa-miR-139-5p, hsa-miR-7160-5p, hsa-miR-6884-3p, hsa-miR-7109-5p,
hsa-miR-1267, hsa-miR-567, hsa-miR-4711-5p, hsa-miR-4447, hsa-miR-5588-3p, hsa-miR-4659a-5p, hsa-miR-4295, hsa-miR-548f-3p, hsa-miR-30c-2-3p, hsa-miR-1202, hsa-miR-3129-5p, hsa-miR-3667-3p, hsa-let-7i-5p, hsa-miR-520e-3p, hsa-miR-199b-5p, hsa-miR-5089-5p, hsa-let-7c-5p, hsa-miR-4774-3p, hsa-miR-4651, hsa-miR-3679-5p, hsa-let-7a-5p, hsa-miR-450b-3p, hsa-miR-6730-5p, hsa-miR-93-3p, hsa-miR-6810-5p,
hsa-miR-889-3p, hsa-miR-422a, hsa-miR-6732-3p, hsa-miR-7114-3p, hsa-miR-3064-3p, hsa-miR-100-3p, hsa-miR-1827, hsa-miR-6846-3p, hsa-miR-215-5p, hsa-miR-4766-5p, hsa-miR-511-5p, hsa-miR-4537, hsa-miR-4687-5p, hsa-miR-6848-3p, hsa-miR-106b-5p, hsa-miR-5586-3p, hsa-miR-939-3p, hsa-miR-6783-3p, hsa-miR-4768-5p, hsa-miR-5699-3p, hsa-miR-548ap-3p, hsa-miR-6718-5p, hsa-miR-4316, hsa-miR-6499-5p, hsa-miR-4324,
hsa-miR-6836-3p, hsa-miR-3619-5p, hsa-miR-4422, hsa-miR-3659, hsa-miR-205-3p, hsa-miR-450a-2-3p, hsa-miR-6808-3p, hsa-miR-6818-3p, hsa-miR-4691-3p, hsa-miR-3622b-3p, hsa-miR-6741-5p, hsa-miR-340-5p, hsa-miR-6853-3p, hsa-miR-582-3p, hsa-miR-6797-5p, hsa-miR-4696, hsa-miR-6131, hsa-miR-2681-3p, hsa-miR-6745, hsa-miR-30a-3p, hsa-miR-1343-3p, hsa-miR-6499-3p, hsa-miR-188-3p, hsa-miR-519a-3p, hsa-miR-1825,
hsa-miR-6881-3p, hsa-miR-597-3p, hsa-miR-3666, hsa-miR-17-3p, hsa-miR-21-5p, hsa-miR-15b-3p, hsa-miR-504-3p, hsa-miR-6831-5p, hsa-miR-6072, hsa-miR-526b-3p, hsa-miR-642b-5p, hsa-miR-4755-3p, hsa-miR-6515-3p, hsa-miR-6786-3p, hsa-miR-3125, hsa-miR-1244, hsa-miR-6507-3p, hsa-miR-6782-5p, hsa-miR-3614-3p, hsa-miR-6733-3p, hsa-miR-6074, hsa-miR-504-5p, hsa-miR-4801, hsa-miR-3127-3p, hsa-miR-4436b-3p,
hsa-miR-4655-5p, hsa-miR-493-3p, hsa-miR-6817-5p, hsa-miR-4291, hsa-miR-6855-5p, hsa-miR-649, hsa-miR-4773, hsa-miR-5193, hsa-miR-5571-3p, hsa-miR-5580-3p, hsa-miR-2053, hsa-miR-670-5p, hsa-miR-1539, hsa-miR-193b-3p, hsa-miR-149-3p, hsa-miR-203b-3p, hsa-miR-6753-5p, hsa-miR-197-5p, hsa-miR-4312, hsa-miR-30c-5p, hsa-miR-548as-3p, hsa-miR-4263, hsa-miR-6736-5p, hsa-miR-142-3p, hsa-miR-153-5p,
hsa-miR-1910-5p, hsa-miR-4999-3p, hsa-miR-6782-3p, hsa-miR-2116-5p, hsa-miR-3926, hsa-miR-4735-5p, hsa-miR-122-5p, hsa-miR-27a-3p, hsa-miR-4500, hsa-miR-1178-3p, hsa-miR-7-1-3p, hsa-miR-92a-1-5p, hsa-miR-483-5p, hsa-miR-6832-5p, hsa-miR-1304-5p, hsa-miR-331-5p, hsa-miR-4767, hsa-miR-6779-5p, hsa-miR-3164, hsa-miR-4524b-3p, hsa-miR-4763-5p, hsa-miR-6857-5p, hsa-miR-4750-3p, hsa-miR-570-3p, hsa-miR-1277-5p,
hsa-miR-5589-3p, hsa-miR-3613-3p, hsa-miR-4514, hsa-miR-16-1-3p, hsa-miR-3671, hsa-miR-4668-3p, hsa-miR-323a-3p, hsa-miR-6834-3p, hsa-miR-1305, hsa-miR-30d-5p, hsa-miR-3121-3p, hsa-miR-1307-3p, hsa-miR-4803, hsa-miR-335-3p, hsa-miR-8078, hsa-miR-301a-3p, hsa-miR-6763-5p, hsa-miR-4435, hsa-miR-3122, hsa-miR-6508-5p, hsa-miR-6750-5p, hsa-miR-4787-5p, hsa-miR-4765, hsa-miR-6870-5p, hsa-miR-4480,
hsa-miR-452-3p, hsa-miR-145-3p, hsa-miR-4289, hsa-miR-645, hsa-miR-922, hsa-miR-4645-5p, hsa-miR-23b-5p, hsa-miR-5681a, hsa-miR-3689c, hsa-miR-8055, hsa-miR-1227-5p, hsa-miR-4478, hsa-miR-7110-3p, hsa-miR-20b-3p, hsa-miR-4784, hsa-miR-6501-3p, hsa-miR-181a-5p, hsa-miR-6513-3p, hsa-miR-1233-3p, hsa-miR-452-5p, hsa-miR-8081, hsa-miR-3943, hsa-miR-6825-5p, hsa-miR-548s, hsa-miR-3664-3p,
hsa-miR-6812-5p, hsa-miR-3148, hsa-miR-519b-3p, hsa-miR-4433a-3p, hsa-miR-3974, hsa-miR-6829-5p, hsa-miR-7-5p, hsa-miR-891a-3p, hsa-miR-4795-5p, hsa-miR-6832-3p, hsa-miR-363-3p, hsa-miR-3916, hsa-miR-539-5p, hsa-miR-4774-5p, hsa-miR-652-3p, hsa-miR-98-5p, hsa-miR-636, hsa-miR-26a-5p, hsa-miR-744-5p, hsa-miR-6133, hsa-miR-6767-3p, hsa-miR-455-3p, hsa-miR-3652, hsa-miR-3617-3p, hsa-miR-4427,
hsa-miR-3130-3p, hsa-miR-3161, hsa-miR-22-3p, hsa-miR-4499, hsa-miR-552-3p, hsa-miR-4713-3p, hsa-miR-4799-5p, hsa-miR-650, hsa-miR-4731-5p, hsa-miR-199b-3p, hsa-miR-219b-3p, hsa-miR-7854-3p, hsa-miR-887-3p, hsa-miR-1207-3p, hsa-miR-1250-3p, hsa-miR-6511b-5p, hsa-miR-3153, hsa-miR-377-5p, hsa-miR-514b-5p, hsa-miR-7158-3p, hsa-miR-17-5p, hsa-miR-2110, hsa-miR-3664-5p, hsa-miR-6752-5p, hsa-miR-3163,
hsa-miR-664a-3p, hsa-miR-6799-5p, hsa-miR-320a-3p, hsa-miR-4251, hsa-miR-3663-5p, hsa-miR-3689a-3p, hsa-miR-197-3p, hsa-miR-374a-3p, hsa-miR-4455, hsa-miR-4446-3p, hsa-miR-3924, hsa-miR-3200-5p, hsa-miR-1255b-2-3p, hsa-miR-30e-3p, hsa-miR-584-5p, hsa-miR-1260a, hsa-miR-324-3p, hsa-miR-4492, hsa-miR-128-1-5p, hsa-miR-514a-5p, hsa-miR-34b-3p, hsa-miR-3929, hsa-miR-676-5p, hsa-miR-3118, hsa-miR-4638-5p,
hsa-miR-545-5p, hsa-miR-15a-5p, hsa-miR-5186, hsa-miR-3691-3p, hsa-miR-582-5p, hsa-miR-6890-3p, hsa-miR-6805-3p, hsa-miR-192-5p, hsa-miR-5010-5p, hsa-miR-133a-3p, hsa-miR-371b-5p, hsa-miR-6073, hsa-miR-29b-2-5p, hsa-miR-4716-5p, hsa-miR-203b-5p, hsa-miR-541-3p, hsa-miR-3202, hsa-miR-548h-3p, hsa-miR-520h, hsa-miR-130b-5p, hsa-miR-200c-3p, hsa-miR-4653-3p, hsa-miR-3612, hsa-miR-302c-3p, hsa-miR-6790-5p,
hsa-miR-4794, hsa-miR-6756-5p, hsa-miR-3189-5p, hsa-miR-6802-3p, hsa-miR-3650, hsa-miR-6127, hsa-miR-4727-3p, hsa-miR-181c-5p, hsa-miR-497-5p, hsa-miR-7158-5p, hsa-miR-4648, hsa-miR-500b-3p, hsa-miR-6748-5p, hsa-miR-7853-5p, hsa-miR-20a-5p, hsa-miR-8067, hsa-miR-101-3p, hsa-miR-7843-5p, hsa-miR-95-5p, hsa-miR-4328, hsa-miR-5690, hsa-miR-4329, hsa-miR-6515-5p, hsa-miR-6516-5p, hsa-miR-5580-5p,
hsa-miR-4279, hsa-miR-4692, hsa-miR-4421, hsa-miR-30b-5p, hsa-miR-6845-5p, hsa-miR-16-5p, hsa-miR-1200, hsa-miR-301b-3p, hsa-miR-143-5p, hsa-miR-4433b-5p, hsa-miR-4733-3p, hsa-miR-374a-5p, hsa-miR-1245b-5p, hsa-miR-892a, hsa-miR-4257, hsa-miR-92b-3p, hsa-miR-6891-3p, hsa-miR-766-3p, hsa-miR-769-3p, hsa-miR-6077, hsa-miR-874-5p, hsa-miR-4639-3p, hsa-miR-424-5p, hsa-miR-429, hsa-miR-5006-5p,
hsa-miR-4482-5p, hsa-miR-5008-5p, hsa-miR-3675-3p, hsa-miR-4446-5p, hsa-miR-6512-3p, hsa-miR-24-3p, hsa-miR-3121-5p, hsa-miR-6829-3p, hsa-miR-3130-5p, hsa-miR-96-5p, hsa-miR-616-5p, hsa-miR-761, hsa-miR-4764-5p, hsa-miR-6504-3p, hsa-miR-6895-3p, hsa-miR-6879-5p, hsa-miR-3185, hsa-miR-708-5p, hsa-miR-33a-3p, hsa-miR-191-3p, hsa-miR-519e-5p, hsa-miR-548am-3p, hsa-let-7e-5p, hsa-miR-509-5p, hsa-miR-22-5p,
hsa-miR-3124-3p, hsa-miR-23c, hsa-miR-4793-3p, hsa-miR-4676-3p, hsa-miR-6852-5p, hsa-miR-6765-5p, hsa-miR-6501-5p, hsa-miR-5011-5p, hsa-miR-561-3p, hsa-miR-1909-3p, hsa-miR-513c-5p, hsa-miR-4710, hsa-miR-6735-5p, hsa-miR-4474-3p, hsa-miR-758-3p, hsa-miR-8070, hsa-miR-365b-5p, hsa-miR-7156-3p, hsa-miR-6736-3p, hsa-miR-520d-5p, hsa-miR-3132, hsa-miR-382-3p, hsa-miR-302f, hsa-miR-3157-5p, hsa-miR-6895-5p,
hsa-miR-4468, hsa-miR-140-3p, hsa-miR-5787, hsa-miR-4313, hsa-miR-6773-3p, hsa-miR-3165, hsa-miR-483-3p, hsa-miR-7851-3p, hsa-miR-7-2-3p, hsa-miR-545-3p, hsa-miR-4786-5p

microRNA set: endoplasmic reticulum-Golgi intermediate compartment (GO:0005793)
